# rib fractures

Organism: Mus musculus
Source: Mouse Genome Informatics, Mammalian Phenotype annotations of single-gene genotypes

a crack or break in the bones forming the bony wall of the chest

Genes whose perturbation gives this phenotype (4):
- Smpd3 (sphingomyelin phosphodiesterase 3, neutral): Smpd3<fro>/Smpd3<fro> PMID:16025116
- Lmna (lamin A): Lmna<tm1Lgf>/Lmna<+> PMID:16862216; Lmna<tm3Lgf>/Lmna<+> PMID:18769635; Lmna<tm3Lgf>/Lmna<tm3Lgf> PMID:18769635; 2 more
- Col1a1 (collagen, type I, alpha 1): Col1a1<tm1Jcm>/Col1a1<+> PMID:10608859; Col1a1<tm1.1Jcm>/Col1a1<+> PMID:10608859; Col1a1<Aga2>/Col1a1<+> PMID:22589248
- Zmpste24 (zinc metallopeptidase, STE24): Zmpste24<tm1Sgy>/Zmpste24<tm1Sgy> PMID:12235369; Zmpste24<tm1Sgy>/Zmpste24<tm1Sgy> PMID:20421363

Identifier: MP:0004675
Parent terms: is a abnormal rib morphology
